Compound: PD217559
Species: Homo sapiens
Database: Probes & Drugs

Targets (5):
- CA9 (carbonic anhydrase 9): biochemical pActivity 6.33
- CA2 (carbonic anhydrase 2): biochemical pActivity 5.39
- CA12 (carbonic anhydrase 12): biochemical pActivity 7.21
- MTCA1: biochemical pActivity 6.33
- CA1 (carbonic anhydrase 1): biochemical pActivity 7.04
